Phenotype: Cardiac myxoma
Species: Homo sapiens
Database: Human Phenotype Ontology gene annotations
Description: A myxoma (tumor of primitive connective tissue) of the heart. Cardiac myxomas consist of stellate to plump, cytologically bland mesenchymal cells set in a myxoid stroma. Cardiac myxomas are of endocardial origin and general project from the endocardium into a cardiac chamber.
Identifier: HP:0011672
Parent terms: is a Neoplasm of the heart

Genes with this phenotype in their diseases (4):
- KCTD1 (potassium channel tetramerization domain containing 1): scalp-ear-nipple syndrome (OMIM:181270, 1/17)
- MYH8 (myosin heavy chain 8): Carney complex - trismus - pseudocamptodactyly syndrome (OMIM:608837)
- PDE11A (phosphodiesterase 11A): Carney complex (ORPHA:1359, frequent)
- PRKAR1A (protein kinase cAMP-dependent type I regulatory subunit alpha): Carney complex, type 1 (OMIM:160980, 6/11); Familial atrial myxoma (ORPHA:615, obligate); Carney complex (ORPHA:1359, frequent); 1 more
